microRNA: gga-miR-3531-3p
Species: Gallus gallus
Database: miRDB v6.0
Method: targets predicted by MirTarget, scored from 50 to 100; a score above 80 is most likely real

Predicted targets, score 80 to 90 (58):
P2RX5, C1GALT1C1, HNRNPLL, DACH1, RAP2B, BCL10, FAM168A, METTL4, GRIA2, MTMR9, OTOS, PCDH8, CPPED1, EPAS1, PLEKHA3, MIER3, LOC107049174, CADPS2, RPA1, FLI1, PPFIBP1, RNF19A, NOX4, RAB28, ATAD2B,
IMPA2, PTPN3, XKR6, GBE1, INKA2, PROS1, FBXO15, HHIP, SPAST, SLC35A3, MSL2, UQCC1, KLHL1, PQLC1, DCAF12L2, RGS10, GABRA4, FUNDC1, PROSC, PTCHD1, TBK1, NRG1, TSLIG3A, KMT5B, PITPNA,
KLF6, CPSF6, MRPS18A, BCL6, RPRD1A, CDKN2AIP, DPF3, ARID5B

Predicted targets, score 90 to 100 (25):
- SCN8A (sodium voltage-gated channel alpha subunit 8)
- BBS9 (Bardet-Biedl syndrome 9)
- EPB42 (erythrocyte membrane protein band 4.2)
- HIPK3 (homeodomain interacting protein kinase 3)
- TRUB1 (TruB pseudouridine synthase family member 1)
- WDR37 (WD repeat domain 37)
- KLHL2 (kelch like family member 2)
- KBTBD2 (kelch repeat and BTB domain containing 2)
- SP4 (Sp4 transcription factor)
- PFKFB3 (6-phosphofructo-2-kinase/fructose-2,6-biphosphatase 3)
- PTPRE (protein tyrosine phosphatase, receptor type E)
- TLCD4 (TLC domain containing 4)
- SKI (SKI proto-oncogene)
- MED13 (mediator complex subunit 13)
- EDARADD (EDAR associated death domain)
- VRK2 (VRK serine/threonine kinase 2)
- CRHR2 (corticotropin releasing hormone receptor 2)
- TVP23B (trans-golgi network vesicle protein 23 homolog B)
- SLC9A5 (solute carrier family 9 member A5)
- MAGI1 (membrane associated guanylate kinase, WW and PDZ domain containing 1)
- ORC4 (origin recognition complex subunit 4)
- PRKACB (protein kinase cAMP-activated catalytic subunit beta)
- MYOZ1 (myozenin 1)
- KL (klotho)
- UHRF2 (ubiquitin like with PHD and ring finger domains 2)

Transcript models since retired from RefSeq, score 80 or more (50):
- XM_004937725
- XM_004939343
- XM_015288121
- XM_015288128
- XM_015281002
- XM_015286924
- XM_015288799
- XM_015285129
- XM_015277328
- XM_015278874
- XM_015278179
- XM_015298411
- XM_015281004
- XM_015278174
- XM_015282969
- XM_015280040
- XM_015275234
- XM_015288794
- XM_004937722
- XM_015277329
- XM_004937731
- XM_015278177
- XM_015279199
- XM_015283076
- XM_015288931
- XM_015284827
- XM_015278176
- XM_015281046
- XM_015290629
- XM_015278178
- XM_015290619
- XM_015277581
- XM_015289042
- XM_015288813
- XM_015278175
- XM_015283577
- XM_015289044
- XM_015285434
- XM_015285300
- XM_015288805
- XM_015278173
- XM_015286922
- XM_015290911
- XM_004937723
- XM_015285103
- XM_015289041
- XM_015277935
- XM_015286823
- XM_015281003
- XM_015275933
